Set: regulation of microtubule motor activity (GO:2000574)
Species: Drosophila melanogaster
Database: FlyEnrichr library GO Biological Process GeneRIF
Set type: genes linked to the term through PubMed papers that mention both

Genes (9):
- Klp10A (Kinesin-like protein at 10A)
- mts (microtubule star)
- DCTN2-p50 (Dynactin 2, p50 subunit)
- chb (chromosome bows)
- CLIP-190 (Cytoplasmic linker protein 190)
- ncd (non-claret disjunctional)
- cmet (CENP-meta)
- dia (diaphanous)
- BubR1 (Bub1-related kinase)
